Compound: retigabine
Species: Homo sapiens
Database: DrugCentral

Targets (4):
- KCNQ2 (potassium voltage-gated channel subfamily Q member 2): activator; mechanism of action; pEC50 5.6; ion channel
- KCNQ3 (potassium voltage-gated channel subfamily Q member 3): activator; mechanism of action; pEC50 6.2; ion channel
- KCNQ4 (potassium voltage-gated channel subfamily Q member 4): activator; mechanism of action; pEC50 5.2; ion channel
- KCNQ5 (potassium voltage-gated channel subfamily Q member 5): activator; mechanism of action; pEC50 5; ion channel
